Gene set: PMC7181746-41467 2020 15886 MOESM8 ESM.xlsx-Patient 14 CCF-Affected Genes PITX1
Species: Homo sapiens
Database: Enrichr library Rummagene transcription factors
Study: PMC7181746
Set type: gene sets mined from supplementary tables of open-access papers
Resource: https://rummagene.com/

Genes (198):
ABCA7, ACTC1, ADAM22, ADAMTSL4, ADCY2, ADORA3, AFAP1L1, AGA, AK8, ALOX5, ALX4, AMPH, ANK2, ANKIB1, APC, ARHGAP23, ARHGEF11, ATP10A, ATP6V0A4, BBS1, BCAN, BCAR1, BICRA, BIRC6, BRIP1,
CADPS, CCNB1, CD36, CD96, CDCP1, CDH18, CDH20, CFAP46, CFHR1, CFHR2, CNGA1, COL1A2, COL6A3, CPA2, CPZ, CRB2, CYB5R2, CYFIP1, DACT3, DISP2, DNAH10, DNAJC17, DNAJC6, DOCK2, DOCK5,
DPP3, DPYD, DYSF, ECEL1, EIF2AK4, EML6, EPM2A, FAT3, FBN2, FBRSL1, FGFR1, FKBP1A, FKBP1C, FNDC3A, FOXA1, FRAS1, GABRA5, GC, GCKR, GLYR1, GNB1, GOLT1B, GPHB5, GRM6, GSAP,
HAS1, IGDCC3, IHO1, IL21R, INCENP, INTS15, IPO5, ITPR3, KALRN, KCNB2, KCNJ4, KCNQ1, KCNU1, KIAA0753, KIF5C, KMT2C, KPNA4, KRABD5, KSR2, LAMA4, LGR6, LMO7, LPAR1, LRRC15, LSM3,
MADD, MCCC1, MEGF6, MMP16, MRPL23, MRTFA, MYH15, MYO3A, MYO7A, NBR1, NCSTN, NEK7, NELL1, NFATC2, NFIL3, NPFFR2, NRP2, NRXN1, NSD3, NTN1, NYAP2, OR1J1, OR51F1, OR5T3, OVCH2,
PABPC4L, PAM, PCDHA1, PCDHB6, PCLO, PDPN, PGLYRP2, PHYKPL, PIEZO2, PKP3, PLEKHH1, PRDM16, PRDM4, PSMD2, PTPDC1, PTPRE, PTPRT, PWWP2B, RBMXL2, RERG, RGS12, RIPOR3, RUNX3, RXFP2, RYR1,
RYR3, SACK1A, SACS, SAG, SAMD8, SBK1, SHISA6, SLC35D2, SLC9C1, SLK, SMAD4, SNX19, SORCS1, SOS2, SPEF2, SPINK5, SPTBN4, SPTLC3, SULF2, SYNE1, TEX14, TLL1, TMCO5A, TMEM184A, TNFSF11,
TNIK, TNS3, TPBG, TRANK1, TRIM55, TRIP4, TRMT44, TRPV3, TSC2, TSPAN12, TXNRD2, ULK2, UMOD, UMODL1, UNC13C, USP34, VPS35, VWDE, WDFY1, WNT10A, ZHX2, ZNF236, ZSCAN22
